histone H3K4 methyltransferase activity
Nakaseomyces glabratus CBS 138, Gene Ontology annotations

Catalysis of the reaction: S-adenosyl-L-methionine + histone H3 L-lysine (position 4) = S-adenosyl-L-homocysteine + histone H3 N6-methyl-L-lysine (position 4). This reaction is the addition of up to three methyl groups to the lysine residue at position 4 of the histone H3 protein.

Identifier: GO:0042800
Synonyms: histone H3 lysine 4-specific methyltransferase activity; histone H3K4 methylase activity; histone lysine N-methyltransferase activity (H3-K4 specific); histone methylase activity (H3-K4 specific); histone methyltransferase activity (H3-K4 specific); histone-H3K4 methyltransferase activity
Parent terms: is a protein-lysine N-methyltransferase activity; is a histone H3 methyltransferase activity
Aspect: molecular function
Evidence codes: IMP mutant phenotype

Genes annotated directly (1):
- SET1 (histone methyltransferase SET1): contributes to, IMP PMID:35471041
